Transcription factor: GATA6 (GATA binding protein 6) (part 3 of 4)
Species: Homo sapiens
Database: UniBind robust binding sites
Method: ChIP-seq peaks with a well-placed motif match, within 1000 bases of a transcription start site; from most of the collection's experiments

Genes with a site, most supported first, continued:
SFI1, PRR14L, ISX, APOL2, MYH9, IL2RB, ST13, XPNPEP3, RANGAP1, SMIM45, POLDIP3, Z93241.1, RNU12, MIR1249, CHKB-DT, LOC124906209, BHLHE40-AS1, RAD18, LOC102723663, AC022001.3, SATB1, ENSG00000228956, KCNH8, ENSG00000287069, SGO1,
LINC00691, NGLY1, OXSM, RPSAP11, XYLB, ACVR2B, AC006058.3, ZNF852, CCR1, CCR5, RBM5-AS1, MIR5787, ENSG00000235278, PCBP4, PHF7, CACNA1D, ENSG00000224479, ATXN7, FRMD4B, RNU6-281P, LOC105377155, LINC00877, ENSG00000244653, ZBTB11, ZBTB11-AS1,
RETNLB, DIMT1P1, NECTIN3, ENSG00000242242, ABHD10, ENSG00000242770, AC092468.1, DRG1P2, ARHGAP31, POGLUT1, CSTA, MYLK, TXNRD3, HMCES, ENSG00000270492, RPL32P3, ATP2C1, ENSG00000251614, ACAD11, CDV3, RNU6-1174P, PCCB, DBR1, CEP70, MRPS22,
RNU7-47P, HLMR1, DIPK2A, ZIC4, AC092925.1, TM4SF1, TM4SF1-AS1, WWTR1, WWTR1-AS1, ENSG00000239941, AC092924.1, LINC02877, ENSG00000238755, LEKR1, LINC00881, ENSG00000289409, RARRES1, LOC100287290, IQCJ-SCHIP1, AC092943.2, C3orf80, LOC124900554, AC061708.1, TNIK, ENSG00000279673,
AC104640.1, AC026355.2, ENSG00000289859, VWA5B2, AC107294.1, AC107294.3, ENSG00000197099, AC112907.1, ST6GAL1, TP63, GMNC, FGF12, PLAAT1, CPN2, TFRC, ZNF876P, ZNF141, ENSG00000248564, AC079140.6, ENSG00000249673, LRPAP1, LINC01097, PFDN1P2, LAP3, KCNIP4,
LOC100533708, ENSG00000288940, NWD2, ENSG00000288073, PGM2, RHOH, APBB2, UCHL1, UCHL1-DT, LOC124900697, LOC124900848, KCTD8, GABRA4, NIPAL1, SCFD2-AS1, LNX1, PDGFRA, SRD5A3-AS1, NMU, RNU6-652P, CEP135, AC105390.1, TMPRSS11F, YTHDC1, ENAM-AS1,
JCHAIN, UTP3, MOB1B-AS1, LINC02499, SEPTIN11, ENSG00000289586, ENSG00000249307, PCAT4, FGF5, PRKG2-AS1, ENSG00000234568, ENSG00000249960, PTPN13, ENSG00000249262, SCPPPQ1, SPARCL1, NAP1L5, CCSER1, GRID2, ENSG00000248511, SMARCAD1, SMARCAD1-DT, ENSG00000250655, TSPAN5, EIF4E,
AC019131.1, PPP3CA, PPP3CA-DT, ENSG00000248161, SGMS2, LEF1, COL25A1, COL25A1-DT, RNU6-205P, ENSG00000251312, TIFA, QRFPR, BLTP1, LINC01091, ENSG00000289243, ENSG00000280059, NOCT, ENSG00000288785, MGST2, LINC02432, ENSG00000151611, ENSG00000249245, AC092435.3, AC108156.1, AC097375.1,
MAP9, MTCO1P9, TDO2, GRIA2, ENSG00000280140, LOC124900922, FNIP2, ENSG00000250488, SMIM31, GPM6A, WDR17, WWC2-AS1, ENSG00000249096, AHRR, LOC105374642, AC027343.1, ENSG00000279264, ENSG00000250619, FBXL7, AC106744.1, TRPC6P9, PDZD2, LOC124900637, SLC1A3, EGFLAM,
PTGER4, C7, PLCXD3, ARL15, ENSG00000288957, MAP3K1, GPBP1, RAB3C, AC008852.1, SMIM15, ENSG00000251279, KIF2A, SHISAL2B, PPWD1, CENPK, LINC02997, AK6, RAD17, TAF9, AGGF1, ALDH7A1P1, SCAMP1, HOMER1, MSH3, DHFR,
AC010623.1, AC114971.1, MEF2C-AS2, ENSG00000250377, NR2F1-AS1, ENSG00000289274, ENSG00000278905, RHOBTB3, ENSG00000251348, ELL2, AC104123.1, AC008522.1, FBXL17, ENSG00000286503, SLC25A46, RN7SKP57, ATG12, AP3S1, LINCADL, SEMA6A-AS1, SEMA6A-AS2, LOC102467226, ENSG00000289458, LMNB1, LMNB1-DT,
SELENOTP2, ENSG00000250603, SLC27A6, ADAMTS19, TH2LCRR, KIF3A, MACROH2A1, AC026691.1, NME5, CXXC5, NRG2, CYSTM1, IK, NDUFA2, MIR3655, ENSG00000288892, AC010251.1, FBXO38, ADRB2, MIR145, MIR378A, RBM22, SPARC, CNOT8, AC025437.4,
AC025437.5, RNF145, ENSG00000247699, LINC01366, ENSG00000288615, ENSG00000253348, NPM1, MIR3912, SH3PXD2B, ENSG00000253617, CANX, SQSTM1, TRIM41, SERPINB1, LINC01011, ENSG00000285219, SYCP2L, ENSG00000218976, NRSN1, AL133268.4, H3C9P, LOC105374988, LINC00240, H2BC12, H2AC12,
H3C12, H2AC17, ZSCAN23, ENSG00000225173, LINC01623, ENSG00000270604, C6orf136, DDR1, ENSG00000229836, LOC100507547, ENSG00000285085, AGPAT1, SLC39A7, RNY4P10, RXRB, CUTA, SYNGAP1, ENSG00000271362, SMIM29-AS1, ENSG00000273870, SLC26A8, ENSG00000224666, MTCH1, ZFAND3, ZFAND3-DT,
LINC00951, LINC01276, TFEB, PGC, USP49, HSP90AB1, ENPP4, AL035701.1, ADGRF4, ENSG00000291036, RN7SKP256, KIAA1586, EEF1B2P5, AL593844.1, ENSG00000290002, MTO1, EEF1A1, FILIP1, MEI4, ENSG00000279565, ANKRD6, ENSG00000260271, ENSG00000289081, CCNC, GRIK2,
BEND3, PDSS2, SCML4, SESN1, SMPD2, PPIL6, SLC60A2, TRAF3IP2, MARCKS, RNU6-253P, ENSG00000169075, MCM9, AL137009.1, HMGB3P18, ENSG00000289871, TPD52L1, HEY2, NCOA7, ENSG00000226149, AL355581.1, EPB41L2, ENSG00000289262, LINC01013, AL049552.1, MAP7,
AL135902.2, ENSG00000236822, HIVEP2, STX11, STXBP5-AS1, SASH1, LATS1, LOC645967, MTHFD1L, SYNE1, AL355297.2, MIR4466, ENSG00000218226, FNDC1, WTAP, ENSG00000235008, ENSG00000287594, LOC441179, LINC01558, PHF10, AL354892.1, AL354892.2, ERMARD, DYNLT2, TBP,
UNCX, ELFN1-AS1, MRM2, ENSG00000286192, TNRC18, ENSG00000290091, ENSG00000244167, COXFA4, AC007029.1, DGKB, CRPPA, LOC105375170, AHR, LOC101927609, AC003986.2, AC005100.1, AC005100.2, LOC100506236, ENSG00000290025, SKAP2, HOXA4, HOXA11-AS, AC004080.1, SCRN1, PLEKHA8,
NEUROD6, ITPRID1, RNU6-388P, NT5C3A, DPY19L2P1, TBX20, ENSG00000289335, LINC03013, RPS10P14, ENSG00000226212, RN7SL83P, AC073115.1, TNS3, DDX43P2, RNU2-29P, CCT6P1, LINC03006, CCT6A2P, TPST1, RABGEF1P1, MIR4650-1, ENSG00000291153, PMS2P4, CLIP2, ENSG00000287815,
ZP3, RN7SL869P, ENSG00000224134, ENSG00000230617, FAM133B, SGCE, PEG10, PPP1R9A, CYP3A5, SRRT, FBXL13, ARMC10, LHFPL3, ENSG00000228393, LINC02577, IMMP2L, ENSG00000270997, TES, ENSG00000279086, CFTR, ENSG00000224136, LINC02476, RNU7-154P, AASS, ENSG00000234418,
IQUB, SPAM1, ENSG00000224897, CHCHD3, AKR1B15, CALD1, STMP1, SVOPL, ZC3HAV1, TBXAS1, HIPK2, RAB19, TRBV26, PRSS3P1, ENSG00000270729, OR2Q1P, C7orf33, AC005229.4, RNY4, AC092666.1, LOC728743, NOS3, ENSG00000228806, ENSG00000274637, INSIG1,
INSIG1-DT, SHH, LOC401442, LOC124902045, AF233439.2, RNU7-55P, MIR124-1HG, MIR124-1, SOX7, DEFB136, MIR3926-1, MIR3926-2, NAT1, CSGALNACT1, DMTN, AC087854.1, AC037459.4, CCAR2, RHOBTB2, ADAM28, BNIP3L, INTS9, HMBOX1, LOC105379350, AC090993.1,
RNU6-323P, BAG4, LSM1, HTRA4, AC108863.2, ADAM32, ZMAT4, THAP1, ENSG00000286837, SPIDR, XKR4-AS1, RAB2A, ENSG00000251396, AC022182.1, MIR124-2HG, AC021785.1, ENSG00000253173, KCNB2, RPL7, STAU2-AS1, ENSG00000286113, ENSG00000253777, TPD52, ENSG00000276418, SLC10A5,
CA13, ENSG00000258256, NECAB1, OTUD6B, OTUD6B-AS1, AC016885.2, RBM12B, RBM12B-DT, RBM12B-AS1, CDH17, RPS4XP10, VIRMA, VIRMA-DT, AC083836.1, UQCRB, UQCRB-AS1, AP003472.2, AP001330.1, AP001208.1, ENSG00000289653, RIMS2, AC027031.1, AC022360.2, MIR548AZ, CCN3,
ENPP2, TAF2, AP005717.2, DEPTOR, ENSG00000245330, AC068413.1, DERL1, SACK1A, ENSG00000253258, LOC392266, RNF139-DT, NDUFB9, TATDN1, TRIB1, AC084116.2, LOC105375750, POU5F1B, ENSG00000229140, LOC124902027, ENSG00000253507, RPL32P20, LINC02055, LOC105375781, SLC45A4, MROH1,
VPS28, ZNF517, SMARCA2, GLIS3-AS1, ENSG00000231381, AL354707.1, LOC105375971, LURAP1L, AL162386.2, CER1, BNC2-AS1, DENND4C, NDUFA5P3, ACER2, MLLT3, MIR31HG, ENSG00000235108, MTAP, ENSG00000264545, CDKN2A, ENSG00000274055, B4GALT1, B4GALT1-AS1, CCL27, DNAJB5,
DNAJB5-DT, FXN, ENSG00000285130, CFAP95, CFAP95-DT, ABHD17B, ENSG00000224820, LINC01504, GNA14-AS1, QNG1, GAS1, GAS1RR, ENSG00000237747, AL158071.4, AUH, IARS1, ENSG00000229530, MIRLET7F1, MIRLET7A1, ZNF169, ENSG00000224815, PTCH1, CDC14B, ENSG00000289356, TSTD2,
NCBP1, GALNT12, LOC124902229, COL15A1, ENSG00000270412, LOC124902232, MSANTD3, ENSG00000238143, ALDOB, FKTN, FKTN-AS1, ENSG00000226825, CTNNAL1, ZNF483, LOC101928797, CUTALP, GSN, PTGS1, ENSG00000253079, AL356309.2, ENSG00000279137, ENG, URM1, PHYHD1, UBE2V1P4,
LOC105376306, RNU6ATAC, EGFL7, ENSG00000224662, LINC00685, RNU6-800P, ACE2, CA5B, MAP7D2, ACOT9, ENSG00000277876, CHST7, JADE3, TIMP1, SYN1, WDR13, SMC1A, RIBC1, MTCO1P52, RRAGB, ENSG00000233661, ZMYM3, NONO, ITGB1BP2, NAP1L2,
UPRT, MIR384, HDX, ENSG00000270446, ENSG00000289479, TSPAN6, TCEAL3, RADX, NXT2, FCF1P4, LHFPL1, RAB33A, ENSG00000235813, RTL8C, ENSG00000291054, AL500522.1, AC006157.1, ZNF736P6Y, NLGN4Y, AL645608.2, GNB1, MEGF6, KCNAB2, NPHP4, AL034417.4,
ERRFI1, ENSG00000232663, RPL9P11, PIK3CD-AS2, AL357140.4, KIF1B, PGD, AL354956.1, NPPA, ENSG00000275915, AL031293.1, ENSG00000224321, ZBTB17, AL137802.1, ENSG00000225710, MIR3675, ACTL8, ALDH4A1, ENSG00000158747, HSPE1P27, AL031005.2, ENSG00000236936, ENSG00000285794, EPHB2, LACTBL1,
KDM1A, TEX46, ENSG00000289014, LUZP1, HNRNPR, ASAP3, GALE, FUCA1, IL22RA1, DHDDS, RPS6KA1, GPN2-AS1, IFI6, PHACTR4, SNORA73B, SRSF4, ENSG00000231251, RN7SKP91, RNU6-40P, TINAGL1, ENSG00000229167, ADGRB2, CCDC28B, NHSL3, ZNF362,
AL513327.3, HSPD1P14, CSMD2-AS1, C1orf94, TRAPPC3, MAP7D1, STK40, AL353604.1, ZC3H12A, LITATS1, AIRIM, SNORA63, RNU6-584P, ENSG00000235549, MACF1, AL356379.2, SCMH1, LOC124904158, FOXJ3, C1orf210, SLC6A9, RNU5E-6P, PRDX1, POMGNT1, RAD54L,
ENSG00000225779, MOB3C, ENSG00000290466, SLC5A9, AL391844.1, BEND5, ELAVL4, AL592182.1, LINC02808, DMRTA2, AL049637.2, RNF11, LINC01562, AL162430.2, EPS15, OSBPL9, RNA5SP48, ZFYVE9, AL591167.1, AL355483.1, TMEM59, ENSG00000279049, ENSG00000225632, LINC02784, PCSK9,
FYB2, ENSG00000236341, RN7SL713P, LOC101926907, ENSG00000237352, AL592431.2, NFIA, AC099791.4, KANK4, LINC00466, MIR4794, LEPROT, AL513493.1, SGIP1, IL12RB2, GNG12-AS1, AL033530.1, LRRC7, CTH, ZRANB2, ZRANB2-DT, RNA5SP50, RNU4ATAC8P, LRRIQ3, AC105271.1,
ENSG00000224149, SNORD45B, AC092813.1, LINC01781, LINC01361, SAMD13, ENSG00000249237, SPATA1, GNG5, ENSG00000285851, SSX2IP, MCOLN3, CLCA1, LINC01364, GBP2, LINC02788, ZNF644, TGFBR3, RPAP2, GLMN, GFI1, EVI5, DIPK1A, MTF2, ENSG00000225297,
MIR760, MTATP6P13, MTCO3P21, ENSG00000250890, ENSG00000235501, ENSG00000230427, AC092802.3, RNU1-130P, DPYD-AS2, ENSG00000225169, RTCA, ENSG00000224616, ENSG00000224685, VCAM1, EXTL2, AC104506.1, LOC101928334, RPSAP19, OLFM3, COL11A1, RNPC3, RNPC3-DT, SLC25A24, ENSG00000280186, CLCC1,
SARS1, ATXN7L2, GNAI3, ENSG00000290117, ALX3, LAMTOR5-AS1, ENSG00000283999, CD53, CHIAP2, LINC02884, ST7L, CAPZA1, AL390242.1, PHTF1, BCAS2, DENND2C, ENSG00000233730, MAB21L3, ENSG00000228453, HAO2, HAO2-IT1, PHGDH, SEC22B, AL592494.1, AC239800.2,
PEX11B, GNRHR2, ENSG00000283342, OR13Z1P, ACP6, LOC391092, ENSG00000235988, APH1A, C1orf54, ECM1, ENSA, LOC112268239, AL592424.1, PIP5K1A, ZNF687, ZNF687-AS1, POGZ, CELF3, CCDST, LCE2A, SPRR2F, PRR9, CHTOP, INTS3, AL513523.4,
ENSG00000236327, TPM3, LOC124904806, RNU7-57P, KCNN3, PBXIP1, FLAD1, ZBTB7B, ENSG00000289103, EFNA3, RUSC1, RUSC1-AS1, ASH1L, MSTO1, ENSG00000246203, INSRR, ARHGEF11, CYCSP52, ETV3, KIRREL1, SPTA1, OR10J2P, ENSG00000290105, CFAP45, MIR4259,
DCAF8, DCAF8-DT, ITLN1, ENSG00000228917, KLHDC9, UFC1, USP21, AL590714.1, SDHC, ENSG00000289106, AL592295.4, AL592295.5, SPATA46, C1orf226, SH2D1B, LOC107985451, ENSG00000224358, UCK2, AL358115.1, MIR3658, FMO9P, DUTP6, TADA1, LINC01363, AL359962.3,
TIPRL, ENSG00000229612, LINC00970, RN7SL333P, SCYL3, RN7SL269P, MRPS10P1, PRRX1, ENSG00000231424, GM2AP2, MIR3120, MIR214, RNU6-157P, LOC646870, PRDX6-AS1, SLC9C2, DARS2, CENPL, ZBTB37, GAS5, KIAA0040, SCARNA3, AL136114.1, RASAL2-AS1, ENSG00000273062,
ABL2, AL160286.3, TDRD5, ENSG00000229407, TOR1AIP2, TOR1AIP1, AL353708.3, LINC01732, AL161734.2, ENSG00000231684, NPL, RGL1, ARPC5, EDEM3, RNA5SP72, MCRIP2P2, FDPSP1, BRINP3, BRINP3-DT, RGS13, RN7SKP126, RO60, GLRX2, ENSG00000227240, KCNT2,
ZBTB41, ENSG00000290127, C1orf53, NEK7, ENSG00000287989, ATP6V1G3, CAMSAP2, INAVA, ENSG00000223396, LMOD1, ENSG00000232296, PTPN7, KDM5B, ENSG00000224671, ATP2B4, ENSG00000236035, LAX1, RNA5SP74, LEMD1-AS1, CTSE, RHEX, CD34, AL356275.1, AC092810.3, LINC01696,
UTP25, AL034351.3, RD3, AC105275.1, AL356310.1, LPGAT1, LPGAT1-AS1, LINC02608, BATF3, PROX1, ENSG00000223869, RRP15, LYPLAL1, LYPLAL1-DT, AC096642.1, ENSG00000218283, ENSG00000221571, LOC124900455, HLX, HLX-AS1, ENSG00000226211, ENSG00000227585, AL360013.3, ENSG00000227925, NDUFB1P2,
RNU6-1008P, NVL, AL596330.2, SRP9, RPS3AP7, ENSG00000279306, RHOU, ENSG00000288862, ACTA1, ENSG00000224407, LOC124904546, ENSG00000227934, MIR1182, LOC105373170, AL353052.2, PCNX2, AL360006.1, AL355472.2, ENSG00000286263, ENSG00000227236, NID1, LGALS8, LGALS8-AS1, HEATR1, MTR,
RPL35P1, YWHAQP9, AL359764.2, TUBB8P6, ENSG00000270859, LINC02774, SPMIP3, RNU6-947P, ENSG00000230184, WDR37, AL513304.1, ENSG00000229672, ENSG00000226005, ENSG00000287023, PFKFB3, PRKCQ, PRKCQ-AS1, ECHDC3, PROSER2, MIR548Q, OPTN, CCDC3, ENSG00000289266, AL355870.1, FRMD4A,
MEIG1, ST8SIA6-AS1, SLC39A12, MTND2P16, LOC124902392, GPR158-AS1, MASTL, YME1L1, ACBD5, AL160291.1, ENSG00000285737, MPP7, LINC02652, WAC, ENSG00000254635, JCAD, MAP3K8, AL590068.1, RPL7AP53, RNU6-193P, ENSG00000233200, MIR4683, ENSG00000287528, FZD8, RPL7P37,
MTND1P18, ENSG00000285712, SNORD3J, ZNF32, DEPP1, RPS19P7, MIR3156-1, NCOA4, SHLD2P1, ENSG00000289299, MAPK8, AC068898.1, HMGB1P50, AC069547.2, FAM13C, ENSG00000289834, AC067751.1, EGR2, CTNNA3, HNRNPH3, PBLD, TET1, DDX21, LOC105378353, ENSG00000289592,
MICU1, ENSG00000279502, OIT3, ENSG00000215086, ANXA7, SYNPO2L-AS1, ENSG00000232342, KCNMA1-AS2, DLG5, ENSG00000233871, AL731555.1, AC010163.1, ZMIZ1, ZMIZ1-AS1, TMEM254, ENSG00000230091, PLAC9, AC069540.2, RNU6-529P, ENSG00000228055, ATAD1, CFL1P1, PTEN, IFIT3, IFIT1B,
IFIT1, PANK1, PANK1-AS1, KIF20B, AL157400.3, RPP30, RNU6-740P, BTAF1, HHEX, ENSG00000225118, PLCE1, CYP2C18, SORBS1, RPS2P36, LCOR, AL355490.2, ENSG00000236818, ENSG00000257582, COX15, CUTC, ENSG00000285932, DNMBP, SEC31B, AL133215.3, OGA,
KCNIP2-AS1, NFKB2, PSD, FBXL15, ENSG00000215002, XPNPEP1, AL139120.1, RPS15AP30, RNU7-165P, HABP2, MIR4483, AC005383.1, ENSG00000279796, PDZD8, ENSG00000258114, RAB11FIP2, CASC2, ENSG00000213574, AC025947.1, ENSG00000226864, MIR3941, DMBT1, HMX2, LINC02641, CHST15,
INSYN2A, C10orf143, NKX6-2, ADGRA1, ENSG00000256925, AC069287.2, MUC6, ASCL2, RNU6-878P, ENSG00000255141, SSU72L3, OR52I2, TRIM22, OR56A5, CAVIN3, ARFIP2, TIMM10B, ENSG00000283977, AC104237.2, AC104237.3, OR10A3, CASC23, ENSG00000255159, AP006259.1, RPL23AP65,
LOC124902629, ENSG00000289919, LINC02752, LINC02547, ENSG00000255400, AC013762.1, ENSG00000255088, COPB1, SOX6, ENSG00000256464, UEVLD, ENSG00000254966, MRGPRX2, AC009652.1, NAV2-AS4, HTATIP2, AC090707.2, LUZP2, LINC00678, METTL15, LINC02742, LINC02546, AL122014.1, EIF4A2P5, ENSG00000273908,
ENSG00000276530, CSTF3, CSTF3-DT, LINC02722, CAPRIN1, LOC101929918, CAT, ENSG00000289526, CD44, CD44-DT, SLC1A2-AS2, AC009656.1, LOC100419712, ENSG00000246250, ALKBH3, AC010768.2, LOC101928894, CREB3L1, LRP4, PACSIN3, MADD, MADD-AS1, OR10AK1P, OR5BE1P, ENSG00000290745,
OR5AL2P, SSRP1, PRG2, ENSG00000255146, ENSG00000254786, DTX4, OOSP2, ENSG00000279878, BEST1, AP003306.2, ENSG00000254454, AP003064.2, SNORA57, CSKMT, ENSG00000255432, C11orf98, GNG3, BSCL2, TTC9C, HNRNPUL2, HNRNPUL2-BSCL2, POLR2G, TAF6L, AP001160.2, SLC3A2,
PTTG1P2, FERMT3, ENSG00000270775, LOC105369344, SCYL1, MAP3K11, DRAP1, C11orf68, GAL3ST3, RAB1B, YIF1A, SLC29A2, AP001885.3, POLD4, AP003419.2, PTPRCAP, LINC02754, CHKA, ENSG00000255236, C11orf24, LOC105369363, FGF19, AP000879.1, AP002336.1, CTTN,
ENSG00000246889, PDE2A, ENSG00000255786, PGM2L1, AP001372.1, MIR4696, ENSG00000227615, AP001922.6, MOGAT2, AQP11, INTS4, LINC02728, RNU6-544P, ENSG00000255014, CCDC90B, ENSG00000255234, LOC124902727, ENSG00000255396, ENSG00000254699, HIKESHI, AP003059.1, LOC101929104, AP005436.3, NOX4, ENSG00000279056,
TUBAP2, ENSG00000280379, SLC36A4, ENSG00000279684, ENSG00000256745, MIR548L, ENSG00000280167, FAM76B, CEP57, AP003715.1, MIR3920, BIRC2, ENSG00000288833, ENSG00000256035, DYNC2H1, MTCO1P15, MSANTD4, AASDHPPT, KBTBD3, GUCY1A2, SLC35F2, RAB39A, ACAT1, AP002433.1, POGLUT3,
RNA5SP349, ENSG00000287245, PPP2R1B, BCO2, PTS, RBM7, C11orf71, ENSG00000255663, AP003174.1, LOC124902826, AP000997.3, ZPR1, APOA1, ENSG00000280143, LOC105369515, RN7SL828P, MPZL3, CD3D, IFT46, TREH, SLC37A4, HYOU1, VPS11, LOC124902769, HMBS,
HINFP, ABCG4, CBL, THY1, ENSG00000254854, GRIK4, SC5D, RNU6-256P, CLMP, LINC02727, GRAMD1B, SCN3B, OR6M3P, TMEM225, OR10G7, ENSG00000255045, ENSG00000149557, LOC403312, ACRV1, FOXRED1, SRPRA, DCPS, TIRAP-AS1, ENSG00000254607, LOC101929538,
SENCR, RNU6-874P, BARX2, ENSG00000224795, ENSG00000224700, OPCML, AP004606.1, LINC02706, LOC105369595, ADIPOR2, AC005343.1, FOXM1, RHNO1, ENSG00000289105, CCND2-AS1, ENSG00000290063, KCNA6-AS1, KCNA1, AC005906.2, AC006063.4, LTBR, ENSG00000269968, LPAR5, ING4, AC125494.1,
AC125494.2, GNB3, LRRC23, MIR141, U47924.1, EMG1, PHB2, ENSG00000290146, LPCAT3, LOC100419928, DPPA3, FOXJ2, ZNF705A, ENSG00000288954, A2ML1, M6PR, ENSG00000255776, ENSG00000214826, LOC374443, KLRC2, ENSG00000255641, TAS2R7, TAS2R9, RNU7-60P, APOLD1,
GPRC5A, LINC01559, PLBD1, PLBD1-AS1, ERP27, ARHGDIB, SLCO1C1, AC087318.1, ENSG00000255921, IRAG2, ENSG00000279173, FAM133GP, AC022367.1, LMNTD1, MIR4302, RASSF8, RASSF8-AS1, AC055720.1, ITPR2, AC024940.6, ENSG00000233381, ENSG00000256372, ENSG00000256987, BICD1, BICD1-AS1,
PKP2, ENSG00000257237, LINC02406, ENSG00000257228, RNA5SP360, AC006197.2, GXYLT1, ENSG00000257164, LINC02402, ENSG00000271272, AC079906.1, PCED1B-AS1, AC008083.2, RAPGEF3, SLC48A1, HDAC7, SENP1, PFKM, KCNH3, LINC02395, DAZAP2, KRT80, ENSG00000284883, AC068888.2, SPRYD3,
SOAT2, ITGB7, RARG, ENSG00000277994, ENSG00000274817, ENSG00000277129, ZNF385A, AC079313.2, OR6C69P, ENSG00000290813, ENSG00000270458, AC073487.1, AC025162.1, SUOX, IKZF4, ERBB3, AC034102.4, AC073896.4, STAT2, ENSG00000274823, ZBTB39, TAC3, LRP1-AS, SHMT2, AC137834.2,
SLC26A10P, OS9, CYP27B1, LOC100506869, LOC100996696, RPS3P6, RPL32P26, PPM1H, RXYLT1, AC079866.2, AC078962.3, AC025262.4, ENSG00000255866, LINC02454, LOC105369187, HMGA2, ENSG00000256083, LINC02420, AC078777.1, ENSG00000256835, SAXO6, ENSG00000256678, CPM, AC020656.1, ENSG00000279551,
ZFC3H1, THAP2, TPH2, ENSG00000236333, ENSG00000257287, LINC02882, ATXN7L3B, GLIPR1L1, AC121761.2, GLIPR1L2, GLIPR1, KRR1, PHLDA1, ENSG00000257839, OSBPL8, ENSG00000257526, RPL7P43, AC027288.1, SNRPGP20, RPL7P38, PPFIA2, LOC107984536, LOC101059974, RASSF9, ENSG00000242850,
ENSG00000257648, RNA5SP364, ENSG00000252850, LOC124903074, LINC02823, LINC02404, AC123512.1, LINC02391, UBE2N, MRPL42, ENSG00000289510, LTA4H, CDK17, NEDD1, RMST, SLC25A3, APAF1, AC063947.1, ENSG00000257514, PMCH, ENSG00000281344, IGF1, AC078874.1, AC126177.3, TCHP,
CUX2, ATXN2, ENSG00000257767, RPL7AP60, ENSG00000257658, TBX5, TBX3, AC026765.2, AC009804.2, ENSG00000241656, AC079384.1, MAP1LC3B2, AC125603.1, WSB2, LINC00934, CCDC60, RPLP0, PXN-AS1, RNU4-1, RNF10, LOC128071547, RNF34, HPD, LINC02985, ENSG00000257097,
OGFOD2, ABCB9, ENSG00000256028, GTF2H3, EIF2B1, CCDC92, LOC105370047, LINC02826, ENSG00000255595, ENSG00000255900, AC006065.4, ENSG00000256971, TMEM132C, GLT1D1, ENSG00000279146, ENSG00000256343, RIMBP2, ENSG00000280319, PUS1, AC079031.1, CHFR, ENSG00000236617, GTF2IP3, RNU4-9P, ENSG00000234685,
ENSG00000262619, LOC124903134, ENSG00000235205, ENSG00000233545, ATP8A2, LNX2, ENSG00000186184, AL136439.1, ENSG00000247381, POMP, ENSG00000289569, MTUS2, UBL3, ENSG00000286286, FRY, ENSG00000226968, AL627232.1, RFC3, GAPDHP34, RFXAP, RLIMP1, KBTBD6, KBTBD6-DT, RNU6-74P, LINC00330,
ENSG00000214455, SLC25A30, ENSG00000251015, ZC3H13, CPB2-AS1, SUCLA2, SUCLA2-AS1, RCBTB2, RCBTB1, DLEU2, ENSG00000176124, FAM124A, RPS4XP16, INTS6-AS1, RN7SL413P, TMEM272, ENSG00000285444, NEK3, ENSG00000290490, SUGT1, SUGT1-DT, LINC02338, ENSG00000271190, ENSG00000223815, LINC01442,
MIR3169, PCDH20, ENSG00000197991, LINC02339, LINC01074, AL158038.1, PIBF1, RN7SL571P, AC000403.1, DPPA3P3, ENSG00000233528, LINC00373, GPC5-AS1, ABCC4, AL353581.1, ENSG00000271625, AL359502.1, IPO5, STK24, ENSG00000224418, UBAC2, UBAC2-AS1, ENSG00000290577, CLYBL-AS1, NALCN-AS1,
BIVM, POGLUT2, BIVM-ERCC5, SLC10A2, ENSG00000227590, MYO16, AL355810.1, ANKRD10, AL442128.2, PARP1P1, SPACA7, RNASE11, RNASE11-AS1, EDDM3B, RNASE6, RNASE1, LINC00641, CHD8, SALL2, TRAV2, TRAV6, TRAJ61, TRAJ57, TRAJ56, TRAJ26,
TRAJ25, TRAJ4, TRAJ3, TRAJ2, AC243965.2, OXA1L, OXA1L-DT, ENSG00000258457, EFS, AL135999.3, CHMP4A, DHRS1, NOP9, NFATC4, AL133372.2, AL136418.1, HEATR5A, HEATR5A-DT, DTD2, ENSG00000258474, AL136298.1, ENSG00000258897, SEPTIN7P1, LINC00609, AL162511.1,
AL132857.1, PAX9, AL162464.1, MIR4503, LOC112268136, AL109628.2, LOC105370460, LRFN5, ENSG00000258406, AL161752.1, LOC100422641, POLE2, KLHDC2, RN7SKP193, DMAC2L, AL358332.1, PTGDR, LINC02331, CGRRF1, GCH1, DLGAP5, RPL21P6, RPL7AP4, AL161757.5, AL161757.3,
OTX2-AS1, ENSG00000258592, ENSG00000258896, PPM1A, LOC101927702, LINC03033, LINC01303, ENSG00000288928, LOC124903437, SGPP1, ESR2, MAX-AS1, MIR4708, FUT8, ENSG00000276116, AL391261.2, ZFYVE26, RAD51B, ZFP36L1, DDX18P1, SLC39A9, ERH, SLC8A3, ADAM21, SYNJ2BP,
SYNJ2BP-COX16, RGS6, ZFYVE1, HEATR4, VRTN, AC013451.2, ACYP1, FOS, ENSG00000242488, ENSG00000258876, IFT43, ENSG00000258578, GPATCH2L, ENSG00000271656, STON2, LINC00911, LINC02309, ENSG00000259096, ENSG00000258538, KCNK10, SPATA7, RNU4-92P, TDP1, GPR68, AL135818.2,
PRIMA1, SERPINA6, SERPINA3, LINC02279, BDKRB2, ENSG00000258691, AL137786.3, RN7SL714P, LOC124903387, ENSG00000289207, ASPG, LINC02691, CDCA4, NIPA1, ELMO2P1, AC090983.1, ATP10A, LINC02346, ENSG00000287280, RN7SL719P, ARHGAP11B-DT, ARHGAP11B, RN7SL82P, RNU6-466P, SCG5,
AC123768.5, LOC124900367, AC010809.2, CHRM5, SLC12A6, GOLGA8A, ENSG00000231409, ENSG00000261635, MEIS2, LOC105370777, BAHD1, LOC105376713, OIP5-AS1, LOC105370791, PLA2G4F, ZNF106, HYPK, SERINC4, ENSG00000262560, MFAP1, AC009996.1, B2M, PATL2, AC051619.7, ENSG00000259433,
AFG2B, SLC30A4, ENSG00000179362, SNORA41B, DPPA5P2, AC009558.1, AC009558.2, SLC24A5, SLC12A1, CTXN2, ENSG00000259235, DUT-AS1, ENSG00000259602, GABPB1, ENSG00000244879, MAPK6, LEO1, ENSG00000259712, AC023906.3, ATOSA, RSL24D1, PIGB, PIGBOS1, DNAAF4, DNAAF4-CCPG1,
NEDD4, AC084782.3, ZNF280D, TCF12-DT, AC025271.4, ADAM10, CCNB2, FAM81A, ICE2, RORA-AS1, AC107241.1, ENSG00000259675, ENSG00000291020, AC100839.2, ENSG00000259370, TPM1, ENSG00000259498, RAB8B, SNX1, AC100830.2, AC100830.3, OAZ2, RASL12, KBTBD13, SLC24A1,
RAB11A, AC116913.1, ENSG00000242634, IQCH-AS1, SKOR1, U3, ENSG00000245750, AC009269.5, AC100827.3, NEO1, UBL7, UBL7-DT, ULK3, MPI, FAM219B, PPCDC, PRMT2IP, ENSG00000260104, PTPN9, AC105020.1, PSMA4, MORF4L1, HNRNPCP3, FDPSP9, IL16,
AC103858.2, LOC105370921, TMC3, UBE2Q2P2, CPEB1, C15orf40, ENSG00000260608, ENSG00000288850, ENSG00000176700, ENSG00000259560, AEN, ISG20, MFGE8, MIR9-3HG, WDR93, PEX11A, SEMA4B, RN7SL363P, ENSG00000258665, CRAT37, ST8SIA2, FAM174B, ENSG00000258741, ENSG00000258971, ENSG00000280304,
AC087477.5, AC087477.4, LOC105371006, AC022523.1, FAM169BP, HSP90B2P, FAM234A, RAB11FIP3, RHBDL1, HAGHL, TPSP2, ZNF598, SRRM2, SRRM2-AS1, PRSS22, AC003965.2, FLYWCH1-AS1, NAA60, ZNF597, NLRC3, ENSG00000262471, CORO7-PAM16, CORO7, UBN1, ALG1,
NAGPA, ENSG00000289107, ENSG00000287340, ABAT, USP7, AC007218.1, GRIN2A, RN7SL493P, TVP23A, RMI2, LOC105371083, ZC3H7A, MRTFB, MIR1972-1, ARL6IP1, ENSG00000260342, ENSG00000280265, TMC5, GPRC5B, THUMPD1, ENSG00000275908, LYRM1, DCUN1D3, ERI2, OTOA,
PDZD9, VWA3A, LOC105371129, AC099482.2, ENSG00000260247, LOC105371143, XPO6, ENSG00000284649, ENSG00000291188, QPRT, SPN, PRRT2, ENSG00000280893, MVP, CDIPT, CDIPTOSP, AC120114.2, TAOK2, HIRIP3, INO80E, AC012645.2, CTF1, FBXL19, AC026471.4, ARMC5,
AC026471.1, MYLK3, NETO2, ENSG00000260281, SYNAGE, LINC02168, ENSG00000260057, ENSG00000261190, AC009039.1, LINC00919, LINC02180, LOC107984901, AC026462.2, AC109462.1, GNAO1-DT, ENSG00000261439, OGFOD1, NUDT21, MT1IP, ENSG00000279019, PSME3IP1, DOK4, SPMIP8, USB1, MMP15,
RN7SL143P, RNU4-58P, CDH8, TK2, AC010542.4, DYNC1LI2, DYNC1LI2-DT, CENPT, SLC12A4, NFATC3, AC020978.6, ENSG00000279621, ZFP90, TANGO6, RNU7-42P, UTP4, CHTF8, DERPC, NQO1-AS1, DDX19B, ENSG00000260537, FCSK, ZNF19, SNORA70D, ZNF821,
HP, AC099508.2, AC009163.1, TMEM231, AC025287.2, GABARAPL2, KARS1, ENSG00000166848, ENSG00000287194, VN2R10P, WWOX, WWOX-AS1, ENSG00000279129, ENSG00000280115, DYNLRB2, ENSG00000259867, LINC01227, ENSG00000245059, BCO1, CMIP, COTL1, ENSG00000270313, LINC02135, ENSG00000268754, ENSG00000289423,
ENSG00000224888, CDT1, CENPBD1P, AFG3L1P, DRC4, ENSG00000262434, BHLHA9, CRK, SLC43A2, ENSG00000108958, RTN4RL1-AS1, ENSG00000262810, METTL16, PAFAH1B1, AC005696.2, OR1E2, CHRNE, LOC339166, ENSG00000285471, RNA5SP435, ALOX12, AC040977.1, SLC16A13, GABARAP, ENSG00000279641,
EIF5A, GPS2, EIF4A1, ENSG00000264772, SHBG, SAT2, ENSG00000279174, ENSG00000288993, AC005323.2, MYHAS, AC084167.1, MYOCD, RPL23AP76, CDRT4, ENSG00000230865, ALKBH5, SLC47A1, ENSG00000266079, SPECC1-DT, RNU6-258P, ENSG00000189423, AC002094.2, RAB34, RPL23A, RNY4P13,
SLC6A4, GOSR1, ATAD5, RPS17P3, RN7SL79P, RN7SL45P, UTP6, ENSG00000264164, RFFL, AC022916.4, AC060766.4, SLFN12L, TAF15, ENSG00000273736, ENSG00000291030, ENSG00000275688, CCL15, ZNHIT3, LHX1-DT, MIR2909, AC244093.3, AC243654.1, TADA2A, AC243571.2, DDX52,
ENSG00000279119, RPL23, SNORA21, LRRC37A11P, ENSG00000266013, GSDMB, PSMD3, MIR6884, CASC3, RARA, ENSG00000287644, ENSG00000279775, ENSG00000264488, KRTAP3-1, KRTAP4-1, KRT19, P3H4, CNP, RAB5C, ENSG00000267261, ENSG00000267658, ENSG00000267765, RPL27, NBR1, ENSG00000267002,
ENSG00000267340, ENSG00000279602, ETV4, LINC02594, FZD2, DBF4B, EFTUD2, DNAAF19, ARHGAP27, ENSG00000261575, WNT3, CDC27, SP6, HOXB1, HOXB7, HOXB9, PRAC1, ENSG00000273750, PHOSPHO1, NXPH3, DLX3, AC002401.3, EME1, AC021491.3, SPAG9
